# absent pillar cells

Organism: Mus musculus
Source: Mouse Genome Informatics, Mammalian Phenotype annotations of single-gene genotypes

absence of the supporting cells that form the inner and outer walls of the tunnel in the organ of Corti

Genes whose perturbation gives this phenotype (4):
- Fgfr3 (fibroblast growth factor receptor 3): Fgfr3<tm1Dor>/Fgfr3<tm1Dor> PMID:8630492; Fgfr3<tm1Dor>/Fgfr3<tm1Dor> PMID:17117437
- Atp2b2 (ATPase, Ca++ transporting, plasma membrane 2): Atp2b2<tm1Ges>/Atp2b2<tm1Ges> PMID:9668038
- Pou4f3 (POU domain, class 4, transcription factor 3): Pou4f3<tm1Xia>/Pou4f3<tm1Xia> PMID:9256502
- Srrm4 (serine/arginine repetitive matrix 4): Srrm4<bv>/Srrm4<bv> PMID:423972

Identifier: MP:0004312
Parent terms: is a abnormal pillar cell morphology
